Disease: EMG: neuropathic changes
Species: Homo sapiens
Database: DisGeNET, all sources
UMLS: C4021727
Class: Finding

Score 0.1 to 0.3 (28):
- ACTA1 (actin alpha 1, skeletal muscle)
- ARSA (arylsulfatase A)
- ATP7A (ATPase copper transporting alpha)
- CAPN3 (calpain 3)
- CLCN1 (chloride voltage-gated channel 1)
- TPP1 (tripeptidyl peptidase 1)
- DYNC1H1 (dynein cytoplasmic 1 heavy chain 1)
- GJB1 (gap junction protein beta 1)
- HSPB1 (heat shock protein family B (small) member 1)
- IGHMBP2 (immunoglobulin mu DNA binding protein 2)
- MPZ (myelin protein zero)
- MYH7 (myosin heavy chain 7)
- NEB (nebulin)
- NEFH (neurofilament heavy chain)
- PMP22 (peripheral myelin protein 22)
- SMN1 (survival of motor neuron 1, telomeric)
- VCP (valosin containing protein)
- VRK1 (VRK serine/threonine kinase 1)
- HSPB3 (heat shock protein family B (small) member 3)
- VAPB (VAMP associated protein B and C)
- NOP56 (NOP56 ribonucleoprotein)
- LDB3 (LIM domain binding 3)
- SYNE1 (spectrin repeat containing nuclear envelope protein 1)
- HSPB8 (heat shock protein family B (small) member 8)
- GDAP1 (ganglioside induced differentiation associated protein 1)
- PLEKHG5 (pleckstrin homology and RhoGEF domain containing G5)
- IBA57 (iron-sulfur cluster assembly factor IBA57)
- ANO5 (anoctamin 5)
